PRR15 (Homo sapiens): relations recorded in curated interaction databases

PRR15 interacts with APP (BioGRID) [PMID 21832049]; DMWD (IntAct) [PMID 32814053]; FBXO25 (BioGRID) [PMID 23940030]; KLHL26 (BioGRID) [PMID 33961781]; LLPH (BioGRID) [PMID 33961781]; PAGE5 (BioGRID) [PMID 33961781]; SLC51B (BioGRID) [PMID 33961781]; SPRED1 (IntAct) [PMID 32814053]; TNNC2 (BioGRID) [PMID 33961781]; ZRANB1 (BioGRID) [PMID 35944360].